Organism: Xenopus tropicalis
Source: Gene Ontology annotations
Aspect: molecular function
Evidence codes: IBA biological aspect of ancestor

Genes annotated directly (2):
- rbp3: enables, IBA
- rbp4: enables, IBA

Further genes annotated to more specific terms (1):
rbp1

GO term: retinol binding
Binding to retinol, vitamin A1, 2,6,6-trimethyl-1-(9'-hydroxy-3',7'-dimethylnona-1',3',5',7'-tetraenyl)cyclohex-1-ene, one of the three components that makes up vitamin A. Retinol is an intermediate in the vision cycle and it also plays a role in growth and differentiation.
Identifier: GO:0019841
Synonyms: vitamin A1 alcohol binding; vitamin A1 binding
Parent terms: is a retinoid binding; is a vitamin binding; is a alcohol binding
Child terms with annotated genes: all-trans-retinol binding (1)
